microRNA set: Zfp655
Species: Mus musculus
Database: miEAA, miRTarBase mature

microRNAs (3):
- mmu-miR-15a-5p
- mmu-miR-181a-5p
- mmu-miR-30e-5p
